Disease: familial adult myoclonic epilepsy 1
Species: Danio rerio
Database: Alliance of Genome Resources disease annotations
Description: A familial adult myoclonic epilepsy that has material basis in a heterozygous 5-bp repeat expansion in the SAMD12 gene on chromosome 8q24.11-q24.12.
Identifier: DOID:0111690
Synonyms: BAFME1; benign adult familial myoclonic epilepsy 1; benign adult familial myoclonic epilepsy, type 1; FAME1; familial cortical myoclonic tremor and epilepsy 1; familial cortical myoclonic tremor with epilepsy
Parent terms: is a autosomal dominant disease; is a familial adult myoclonic epilepsy
Evidence codes: IEA electronic annotation

Associated genes (1):
- samd12 (sterile alpha motif domain containing 12): implicated via orthology, IEA based on SAMD12 (Hsa)
